GO term: endosome membrane
Species: Candidozyma auris
Database: Gene Ontology annotations
Description: The lipid bilayer surrounding an endosome.
Identifier: GO:0010008
Synonyms: endosomal membrane
Parent terms: is a cytoplasmic vesicle membrane; is a bounding membrane of organelle; part of endosome
Child terms with annotated genes: late endosome membrane (1)
Aspect: cellular component
Evidence codes: IEA electronic annotation

Genes annotated directly (1):
- B9J08_002865: located in, IEA

Further genes annotated to more specific terms (1):
B9J08_003344
